severe COVID-19
Rattus norvegicus, Alliance of Genome Resources disease annotations

A COVID-19 that is characterized by any of (1) Oxygen saturation < 90% on room air, (2) Respiratory rate > 30 breaths/min in adults and children > 5 years old, ≥ 60 breaths/min in children < 2 months old, ≥ 50 in children 2–11 months old, and ≥ 40 in children 1–5 years old, or (3) signs of severe respiratory distress (accessory muscle use, inability to complete full sentences, and, in children, very severe chest wall indrawing, grunting, central cyanosis, or presence of any other general danger signs.

Identifier: DOID:0081013
Synonyms: severe COVID19; severe SARS-CoV-2 infection
Parent terms: is a COVID-19
Evidence codes: IEA electronic annotation

Associated genes (8):
- Gc (vitamin D binding protein): implicated via orthology, IEA based on GC (Hsa)
- Hbb-b1 (hemoglobin, beta adult major chain): implicated via orthology, IEA based on HBB (Hsa)
- Hbb-bt (hemoglobin, beta adult t chain): implicated via orthology, IEA based on HBB (Hsa)
- Hbbl1 (hemoglobin subunit beta like 1): implicated via orthology, IEA based on HBB (Hsa)
- Tlr3 (toll-like receptor 3): implicated via orthology, IEA based on TLR3 (Hsa)
- Tlr7 (toll-like receptor 7): marker via orthology, IEA based on TLR7 (Hsa)
- Tlr8 (toll-like receptor 8): implicated via orthology, IEA based on TLR8 (Hsa) | marker via orthology, IEA based on TLR8 (Hsa)
- Vdr (vitamin D receptor): implicated via orthology, IEA based on VDR (Hsa)
